GO term: circadian behavior
Species: Homo sapiens
Database: Gene Ontology annotations
Description: The specific behavior of an organism that recurs with a regularity of approximately 24 hours.
Identifier: GO:0048512
Synonyms: circadian rhythm behavior
Parent terms: is a rhythmic behavior; is a circadian rhythm
Child terms with annotated genes: circadian sleep/wake cycle process (2); circadian sleep/wake cycle (3); locomotor rhythm (11)
Aspect: biological process
Evidence codes: IBA biological aspect of ancestor; IEA electronic annotation; ISS sequence or structural similarity

Genes annotated directly (4):
- BTBD9 (BTB domain containing 9): involved in, IBA
- C3orf70 (chromosome 3 open reading frame 70): involved in, ISS
- CSNK1E (casein kinase 1 epsilon): involved in, IEA
- GPR157 (G protein-coupled receptor 157): involved in, IEA

Genes annotated directly: involved in, ISS; IEA (4):
GPR176, NR1D2, TP53, USP2

Further genes annotated to more specific terms (12):
MTA1 NCOR1 HCRTR2 EGR1 ID2 NCOA2 CIART BLOC1S6 KCND2 PLN PTEN MC3R
